Organism: Macaca mulatta
Source: Gene Ontology annotations
Aspect: biological process
Evidence codes: IEA electronic annotation

Genes annotated directly (1):
- TP53 (tumor protein p53): involved in, IEA

Further genes annotated to more specific terms (123):
CHMP6 A0A1D5QK65 HYAL2 CR2 EPS15 NECTIN1 TMPRSS2 CAV2 VPS28 PCBP2 TSG101 JUN PIKFYVE AVP DDX6 SNTB2 CLDN1 ST6GALNAC4 USF1 MON1B CHMP4C A0A1D5QC84 AGTR1 MYH10 PCBP1
EIF3D JPT2 MVB12B EIF3B CSDE1 CD55 EIF3G EIF3L WWP1 EIF3F ICAM1 LOC114669717 MYH9 NECTIN2 NECTIN4 AVPR1B VPS4B TM9SF1 BICD1 ITCH EIF2D LRRC15 CD209 ACE2 ZNF639
PCSK5 SIGLEC1 CTSB ST6GALNAC3 CHMP4A NPC1 A0A5F8A5R9 AXL PVR PC PDCD6IP VAPB NECTIN3 GAS6 KPNA2 WWP2 SHFL CHMP4B DENR VPS4A CHMP7 ZNF502 CHMP3 CHMP1B GRK2
EIF3A TPCN2 USP6NL ERF ITGAV MVB12A SPCS3 LOC714190 GTF2B DDB1 CHMP5 TPCN1 PCBP3 TBC1D20 VCP VAPA SLC3A2 NRP1 SMPD1 ARL8B LRSAM1 DHX9 CHMP2A GSK3B RAB1A
CD209L2 CLEC5A HSP90AB1 GSK3A VPS37B CLDN6 PTBP1 CTSL PHB1 A0A5F8A6J7 CLEC4G VPS37A RAB1B CHMP2B FURIN VPS37C INSR CD4 CCNT2 GPR15 RAB7A APOE ITGB3

GO term: viral process
A multi-organism process in which a virus is a participant. The other participant is the host. Includes infection of a host cell, replication of the viral genome, and assembly of progeny virus particles. In some cases the viral genetic material may integrate into the host genome and only subsequently, under particular circumstances, 'complete' its life cycle.
Identifier: GO:0016032
Synonyms: virus process
Parent terms: is a biological_process
Child terms with annotated genes: viral latency (1); latent virus replication (1); release from viral latency (1); viral life cycle (100); virion assembly (34); viral genome packaging (2); virus maturation (2); viral release from host cell (26); viral genome replication (7); viral gene expression (23); viral translation (12); viral protein processing (6); viral transcription (5); membrane fusion involved in viral entry into host cell (3); viral budding (25); transport of virus (3); IRES-dependent viral translational initiation (9); viral translational frameshifting (1); viral translational termination-reinitiation (5)
